UV protection
Macaca mulatta, Gene Ontology annotations

Any process in which an organism or cell protects itself from ultraviolet radiation (UV), which may also result in resistance to repeated exposure to UV.

Identifier: GO:0009650
Synonyms: ultraviolet protection
Parent terms: is a response to UV
Aspect: biological process
Evidence codes: IEA electronic annotation

Genes annotated directly: involved in, IEA (5):
XPA MFAP4 CAT GPX1 ALDH3A1
